Gene set: secretory granule organization
Species: Homo sapiens
Database: Harmonizome dataset GO Biological Process Annotations 2015
Description: A process that is carried out at the cellular level which results in the assembly, arrangement of constituent parts, or disassembly of a secretory granule. A secretory granule is a small subcellular vesicle, surrounded by a membrane, that is formed from the Golgi apparatus and contains a highly concentrated protein destined for secretion. (Gene Ontology, GO_0033363)
Link: http://amigo.geneontology.org/amigo/term/GO:0033363
Set type: biological process

Genes (30):
- ABCA1 (ATP binding cassette subfamily A member 1)
- AGFG1 (ArfGAP with FG repeats 1)
- AQP1 (aquaporin 1 (Colton blood group))
- BLOC1S1 (biogenesis of lysosomal organelles complex 1 subunit 1)
- BLOC1S2 (biogenesis of lysosomal organelles complex 1 subunit 2)
- BLOC1S3 (biogenesis of lysosomal organelles complex 1 subunit 3)
- CREB1 (cAMP responsive element binding protein 1)
- DTNBP1 (dystrobrevin binding protein 1)
- F2R (coagulation factor II thrombin receptor)
- F2RL3 (F2R like thrombin or trypsin receptor 3)
- FABP9 (fatty acid binding protein 9)
- KNL1 (kinetochore scaffold 1)
- LYST (lysosomal trafficking regulator)
- NBEAL2 (neurobeachin like 2)
- NECTIN2 (nectin cell adhesion molecule 2)
- PAFAH1B1 (platelet activating factor acetylhydrolase 1b regulatory subunit 1)
- PLA2G3 (phospholipase A2 group III)
- RAB38 (RAB38, member RAS oncogene family)
- SEC23IP (SEC23 interacting protein)
- SERPINE2 (serpin family E member 2)
- SPACA1 (sperm acrosome associated 1)
- SRGN (serglycin)
- TBC1D20 (TBC1 domain family member 20)
- TBPL1 (TATA-box binding protein like 1)
- TMF1 (TATA element modulatory factor 1)
- TXNDC8 (thioredoxin domain containing 8)
- VPS33B (VPS33B late endosome and lysosome associated)
- ZNF385A (zinc finger protein 385A)
- ZPBP (zona pellucida binding protein)
- ZPBP2 (zona pellucida binding protein 2)
